Organism: Homo sapiens
Source: DSigDB
Evidence: approved drug, PubChem bioassay activity

Targets (3):
- OPRD1 (opioid receptor delta 1): Ki 0.038 uM
- OPRK1 (opioid receptor kappa 1): Ki 0.0028 uM; EC50 0.011 uM
- OPRM1 (opioid receptor mu 1): Ki 0.00028 uM; EC50 0.0026 uM

Compound: hydromorphone
